Organism: Homo sapiens
Source: Harmonizome dataset HPO Gene-Disease Associations
Set type: phenotype
Association: gene-phenotype associations by mapping disease genes to disease phenotypes
Measurement: association by data aggregation

Genes (13):
- AFG3L2 (AFG3 like matrix AAA peptidase subunit 2)
- PPP2R2B (protein phosphatase 2 regulatory subunit Bbeta)
- ABHD12 (abhydrolase domain containing 12, lysophospholipase)
- MPV17 (mitochondrial inner membrane protein MPV17)
- SPTLC2 (serine palmitoyltransferase long chain base subunit 2)
- RPIA (ribose 5-phosphate isomerase A)
- AMACR (alpha-methylacyl-CoA racemase)
- CLCF1 (cardiotrophin like cytokine factor 1)
- PDYN (prodynorphin)
- PHYH (phytanoyl-CoA 2-hydroxylase)
- GALC (galactosylceramidase)
- HSD17B4 (hydroxysteroid 17-beta dehydrogenase 4)
- SLC30A10 (solute carrier family 30 member 10)

Gene set: sensorimotor neuropathy
Link: http://compbio.charite.de/hpoweb/showterm?id=HP:0007141
